Gene list: Signaling by Ligand-Responsive EGFR Variants in Cancer
Species: Homo sapiens
Database: Harmonizome dataset Reactome Pathways 2014
Link: http://www.reactome.org/PathwayBrowser/#/R-HSA-5637815
Set type: pathway

Genes (181):
ADAM10, ADAM12, ADAM17, ADCY1, ADCY2, ADCY3, ADCY4, ADCY5, ADCY6, ADCY7, ADCY8, ADCY9, AGO1, AGO2, AGO3, AGO4, AKT1, AKT1S1, AKT2, AKT3, AP2A1, AP2A2, AP2B1, AP2M1, AP2S1,
ARHGEF7, BAD, BTC, CALM1, CAMK4, CASP9, CBL, CD19, CD28, CD80, CD86, CDC37, CDC42, CDK1, CDKN1A, CDKN1B, CHUK, CLTA, CREB1, CSK, EGF, EGFR, EPN1, EPS15, EPS15L1,
ERBB2, ERBB3, ERBB4, EREG, FGF1, FGF10, FGF16, FGF17, FGF18, FGF19, FGF2, FGF20, FGF22, FGF23, FGF3, FGF4, FGF5, FGF6, FGF7, FGF8, FGF9, FGFR1, FGFR2, FGFR3, FGFR4,
FOXO1, FOXO3, FOXO4, FRS2, FYN, GAB1, GRB2, GRK2, GSK3A, GSK3B, HBEGF, HGS, HRAS, HSP90AA1, IL6, IL6R, IL6ST, IRS1, IRS2, ITPR1, ITPR2, ITPR3, JAK1, JAK2, KIT,
KITLG, KL, KLB, KRAS, LCK, LRIG1, MAP2K1, MAP2K2, MAPK1, MAPK3, MAPKAP1, MDM2, MIR26A1, MIR26A2, MLST8, MOV10, MTOR, NR4A1, NRAS, NRG1, NRG2, NRG3, NRG4, PAG1, PDE1A,
PDE1B, PDE1C, PDGFA, PDGFB, PDGFRA, PDGFRB, PDPK1, PHLPP1, PHLPP2, PIK3CA, PIK3CB, PIK3CD, PIK3R1, PIK3R2, PIK3R3, PLCG1, PRKACA, PRKACB, PRKACG, PRKAR1A, PRKAR1B, PRKAR2A, PRKAR2B, PRKCA, PRKCD,
PRKCE, PRKCG, PTEN, PTPN11, PXN, RAF1, RICTOR, RPS27A, RPS6KB2, SH3GL2, SH3KBP1, SHC1, SOS1, SPRY1, SPRY2, SRC, STAM, STAM2, THEM4, TNRC6A, TNRC6B, TNRC6C, TRAT1, TRIB3, TSC2,
TYK2, UBA52, UBB, UBC, VAV1, YWHAB
